Organism: Homo sapiens
Source: Enrichr library BioPlex 2017
Set type: proteins that physically interact with the named protein or belong to its complex
Resource: http://bioplex.hms.harvard.edu/

Genes (15):
- RHEX (regulator of hemoglobinization and erythroid cell expansion)
- LZTS2 (leucine zipper tumor suppressor 2)
- EFNB2 (ephrin B2)
- MANSC1 (MANSC domain containing 1)
- HENMT1 (HEN methyltransferase 1)
- CDH5 (cadherin 5)
- HAVCR2 (hepatitis A virus cellular receptor 2)
- SKAP1 (src kinase associated phosphoprotein 1)
- TGFBR2 (transforming growth factor beta receptor 2)
- ZNRD2 (zinc ribbon domain containing 2)
- LRRC4C (leucine rich repeat containing 4C)
- PIP4K2A (phosphatidylinositol-5-phosphate 4-kinase type 2 alpha)
- SELE (selectin E)
- RAB6B (RAB6B, member RAS oncogene family)
- GFOD1 (Gfo/Idh/MocA-like oxidoreductase domain containing 1)

Gene set: SBF1
